ZNF426 (Homo sapiens): relations recorded in curated interaction databases

ZNF426 interacts with ABLIM3 (BioGRID) [PMID 33961781]; ACTN3 (IntAct/BioGRID) [PMID 32296183]; ANKRD11 (IntAct/BioGRID) [PMID 32296183]; ARMC7 (IntAct/BioGRID) [PMID 32296183]; ATPAF2 (IntAct/BioGRID) [PMID 32296183]; BAG3 (BioGRID) [PMID 23824909]; BTN2A1 (HPRD) [PMID 16189514]; BYSL (IntAct/BioGRID) [PMID 32296183]; CALCOCO2 (IntAct/BioGRID/HPRD) [PMID 16189514]; CARD9 (IntAct/BioGRID) [PMID 32296183]; CCDC85B (IntAct/BioGRID/HPRD) [PMID 16189514]; CCNC (IntAct/BioGRID) [PMID 32296183]; CDK18 (IntAct/BioGRID) [PMID 32296183]; CEP70 (IntAct/BioGRID/HPRD) [PMID 16189514]; CIB3 (IntAct/BioGRID) [PMID 25416956]; CTNNA3 (IntAct/BioGRID) [PMID 32296183]; CUL3 (BioGRID) [PMID 35563538]; DUSP4 (IntAct/BioGRID) [PMID 32296183]; EFEMP2 (IntAct/BioGRID/HPRD) [PMID 16189514]; ELAVL1 (BioGRID) [PMID 19322201]; ENKD1 (IntAct/BioGRID) [PMID 32296183]; FAM161A (IntAct/BioGRID) [PMID 32296183]; GLRX3 (IntAct/BioGRID) [PMID 25416956]; GSDMD (IntAct/BioGRID) [PMID 32296183]; HEXIM2 (IntAct/BioGRID) [PMID 32296183].
ZNF426 interacts with KCTD9 (IntAct/BioGRID) [PMID 32296183]; KRT3 (IntAct/BioGRID) [PMID 32296183]; KRTAP4-12 (IntAct/BioGRID/HPRD) [PMID 16189514]; LNX1 (IntAct/BioGRID) [PMID 32296183]; LONRF1 (IntAct/BioGRID) [PMID 32296183]; LPXN (IntAct/BioGRID/HPRD) [PMID 16189514]; LRRTM4 (BioGRID) [PMID 33961781]; LZTS2 (IntAct/BioGRID) [PMID 25416956]; MAGOHB (IntAct/BioGRID) [PMID 32296183]; MALSU1 (IntAct/BioGRID) [PMID 32296183]; MAP2K5 (IntAct/BioGRID) [PMID 32296183]; MDFI (IntAct/BioGRID/HPRD) [PMID 16189514]; MPPE1 (IntAct/BioGRID) [PMID 25416956]; MTUS2 (IntAct/BioGRID) [PMID 25416956, 31515488]; NATD1 (IntAct/BioGRID) [PMID 32296183]; NINL (IntAct/BioGRID) [PMID 16189514]; NLRP12 (IntAct) [PMID 32226298]; OPTN (IntAct/BioGRID) [PMID 23414517, 32296183]; PARVG (IntAct/BioGRID) [PMID 32296183]; RFC5 (IntAct/BioGRID) [PMID 32296183]; RHOJ (IntAct/BioGRID) [PMID 32296183]; TEKT4 (IntAct/BioGRID) [PMID 32296183]; TOP3B (BioGRID) [PMID 35748872]; TSGA10 (IntAct/BioGRID) [PMID 21516116, 25416956]; TXLNA (BioGRID) [PMID 33961781].
ZNF426 interacts with TXLNG (BioGRID) [PMID 33961781]; USP25 (IntAct/BioGRID) [PMID 25416956]; ZGPAT (IntAct/BioGRID) [PMID 32296183]; ZNF330 (IntAct/BioGRID) [PMID 32296183]; ZSCAN23 (IntAct/BioGRID) [PMID 32296183].